skeletal muscle (part 1 of 3)
Homo sapiens, Harmonizome dataset HPA Tissue Gene Expression Profiles

A usually voluntary muscle made up of elongated, multinucleated, transversely striated muscle fibers, having principally bony attachments. (BRENDA Tissue and Enzyme Source Ontology, BTO_0001103)

Set type: tissue
Association: gene-tissue associations by differential expression of gene across tissues
Measurement: gene expression by RNA-seq

High expression (1280):
LRRC20, ENO3, PCNT, ADSL, CASQ1, KCNA7, OPTN, KLHDC3, RASA4, MYLK4, MYLK2, PLCD4, YBX3, RIF1, SCN1B, TPI1, UBAC1, FXR1, LSMEM1, DNASE1L1, RNF123, PDAP1, C15orf61, ADSS1, UBE2G1,
SLC29A2, FASTK, CDH15, DCAF6, JSRP1, KLHL41, FHL3, PSMD2, MYF6, BIN1, DUSP28, MRPS24, BOLL, CALML6, RABL6, UTP11, MAPK12, ANKRD39, CCDC28B, KCNJ11, PKM, PYGM, PGM1, MYOZ3, RPUSD4,
XPO4, CTDNEP1, CHRNA10, RXRG, ILRUN, CHRNB1, ATP2A1, TMEM143, NEB, PAM16, TPM3, TMEM70, CACNB1, ADRM1, CACNG1, SAMM50, RAPSN, PHKG1, ASB14, ASB16, UCP3, MSS51, MYBPC2, RASA4B, MDH2,
TNNT3, RTN2, TNNI1, MN1, ANKRD23, DYRK1B, COQ8A, CUTC, CHRND, KEAP1, CUL4A, MYL11, AKT1S1, PLEC, RYR1, RAD23A, PRKAG3, KLHL33, AGL, CSDE1, CACNA1S, TMEM11, TMEM38A, C19orf47, MYOT,
STK25, HIF1AN, MYO18A, CCDC43, STAC3, CARM1, SMTNL1, ASB8, FAM220A, NDUFB11, TNNC2, MYH1, VGLL2, CAPN3, FKBP3, COA8, ALDOA, TMOD4, OBSCN, EMC6, NRDC, GAPDH, SNRNP35, KPNA3, UBFD1,
GRSF1, CEP85, MYOZ1, DVL1, HBS1L, PHKA1, SEMA6C, AAMDC, HCFC1R1, MRPS15, USP6, IPO13, ZNF784, ENDOG, PTPA, RPP25L, ATXN7L2, WWP1, TMEM201, SYPL2, VPS4A, PPP1R27, TEAD4, LRRC47, ASB12,
JPH1, CLCN1, MACROD1, ATP5F1D, TTN, NDUFB10, UBE2D4, ALKBH5, FEM1A, UBR3, TNNI2, TLE5, TRIM72, C1orf167, BTBD6, MAF1, ECPAS, PFKM, MED14, CHRNG, PROB1, DRG1, DUSP13B, KCNJ12, PPM1B,
PRECSIT, MYL6B, EIF3J, YIPF7, RPP14, NFIC, MALSU1, RCC1L, NDUFS7, PHTF2, BTBD1, MYH2, RWDD2B, COX7B, TPT1, CDNF, MYH13, DDIT4L, NDUFV3, ACHE, LINGO4, GYS1, SLN, MUSTN1, SH3BGR,
IDH2, RAPGEF1, STIMATE-MUSTN1, NDUFS6, CHCHD3, CA3, XTBD1, AVIL, PSMD3, MYADML2, CYB5R1, CLPP, HINT3, TRIM7, PGPEP1L, CASTOR2, MIR1-1HG, FAM186A, KLHL18, GADL1, RPL3L, GKAP1, PDLIM3, LRRC14B, TNNT1,
RYR3, SIRT2, COXFA4, DNAJB6, FLII, AIMP2, C22orf39, PLEKHF1, LIN7B, PTP4A3, COQ10A, PACS2, FYCO1, C10orf71, CKM, YBX1, MAFA, MYBPC1, PANK4, FUNDC2, SCN4A, SYNPO, KLHL40, TPM2, SLC35E4,
KIF1C, PLAAT1, PPP3CB, ART3, TBX1, MSTN, RCOR3, XIRP2, RGS9BP, COX5B, CIMAP1D, ASB2, SHISA4, KLHL34, PARVB, NDUFS3, LRRC39, CAVIN4, EN1, ANK1, UQCC6, NEURL2, TCEA3, SH2B2, PRKCQ,
KLHL30, PSMA7, AMPD1, KBTBD13, PKIA, SLC16A3, DMAC1, PCBD2, HEXIM2, USP19, SLC25A12, CNBP, SNAI3, SNRNP25, PRKRA, ANKRD40, TRIP10, CAND2, TAL2, MKNK2, AURKAIP1, TRIM54, UBE2D1, MRPL2, ZNF865,
ACTA1, DUSP26, KTN1, ABRA, KIF1B, ZYG11B, USP13, APOL5, FBP2, MIB2, ATG9A, PPP1R3C, EGLN1, RPLP1, CIPC, PCBP1, NAA50, USO1, NANOS1, USP25, GAMT, PRKAR2A, MEF2C, CDC34, PSMB5,
CORO6, BAG3, UBL4A, LTAP1, UBE2M, PGP, PFKFB1, POLR2I, CLTCL1, TARS3, CIROZ, ZNF768, GNPAT, TM6SF1, FBXO3, BABAM1, CCDC124, SMTNL2, TCAP, PERM1, P2RX6, NFE2L1, MAMSTR, CMYA5, PRPH2,
SRPK3, PKD2L2, IGFN1, DEXI, AKTIP, SBK1, GADD45GIP1, CHMP6, ARIH2, PRSS45P, CACNG6, LSM10, NOS1, SPAG7, ANKRD2, CRAT, PPP2R3A, COQ5, COX7A1, CAV3, MAST2, ABLIM2, CDC37, PLPP7, UQCR11,
MRPS25, TUBA8, POLDIP2, CATSPER3, EPM2A, PSMC1, KBTBD12, HECTD1, NDUFB9, FITM1, FMC1, DENND2C, ATP2A2, PPM1J, APOBEC2, MAP2K2, COX8A, LUC7L2, PPP2R3B, VDAC1, ZNF672, CHAF1B, MRPS18C, MYPOP, POLB,
CNKSR1, FHL1, ENTREP3, TWF2, NXPE3, FBXW5, RHOBTB1, TIMM44, PAIP1, USP38, NIPSNAP2, ZNRD2, MIEF2, ZFP91-CNTF, KPNA4, GMPR, MTRNR2L9, EHBP1L1, STK11, SAMD4A, ZNF106, PRKAB2, ASB11, SMCO1, HERC1,
POPDC3, LMCD1, AK1, HDGFL2, EIF4E2, GPR157, KLHL38, TXLNB, WDR62, LMOD3, LRRC2, FSD2, UBE2E3, PACSIN3, LMO1, KCNS3, ITIH6, EIF2B3, MYPN, NRAP, KLHL31, CAP2, PTGES3L, PINK1, NDUFAF8,
NDUFV2, PGAM2, PRR33, NDUFA3, MRPL38, GYG1, MRPL36, UBE2B, PTGES2, BCL6, SCX, REPIN1, FNDC5, CHRNA1, NEDD8-MDP1, SLC25A3, TRDN, MRPL12, SGCA, MB, PPP1R1A, TMEM52, MYH7, MYBPH, FAM89B,
RAB12, ANO5, CNNM3, USF3, NDUFS8, SYNE2, PRSS42P, EEF1A2, NOSIP, MRPL14, VDAC3, SUCLA2, NDUFB3, MEF2D, DNAJA3, MRPL41, ALPK3, CDK16, SPTB, NEURL1, NDUFB7, PLA2G4C, AARSD1, LDB3, MAP2K7,
NT5C1A, PDCD5, NATD1, COX6A2, POP7, FAM184B, C2orf68, NMNAT1, PDK2, UQCRFS1, MRPL37, CECR2, HJV, SLC2A4, FAM50B, CA14, MYH7B, SPEG, IP6K3, RBM24, ATP1A2, SNRNP27, ACTN2, DHRS7C, GID4,
TNNC1, PDE4A, SELENOW, PDCD2L, PDLIM7, TOMM7, POLR2J, STRIP2, HSPB2-C11orf52, SIX1, PSMD4, DNAJC21, MRPL34, ZNF579, AGBL1, GPS2, DGCR6, SAC3D1, METTL22, TRPT1, FZD9, MYO18B, CCDC9B, BAG1, TMEM266,
TACC2, CWC15, RPS10-NUDT3, COX17, SRL, NFU1, THAP8, BCKDK, SNTA1, ZNF703, ACYP2, GOT2, PHKB, MYOM1, MYL3, TTLL11, CARNS1, DBNDD1, TRIM63, COQ7, VDAC2, FLNC, UNC45B, NDUFS2, SLC25A4,
ATP5ME, UQCC1, CYC1, DDN, FBXO32, ZC3HC1, REX1BD, IL17D, MYOM3, TSR3, NPHP1, STYXL2, MROH8, COX5A, CHCHD10, MID1IP1, MTUS1, TBX15, TMEM233, USP2, MYL2, BEST3, NGRN, PEBP4, SIRT4,
LRRC38, TRAP1, PDC, PABPC4, NOL3, OSBPL6, FBXO40, MRPL15, NDUFS1, TIMM8B, NT5M, SMPX, FAM47E-STBD1, NPLOC4, ESRRA, CFL2, TBC1D17, C1QTNF9, OAZ2, CIAO2B, DYSF, SESN1, NODAL, NNT, MAP4,
PDHA1, RNF157, CS, PTPN3, ZNF358, CAB39, DRAP1, MYBBP1A, PRADC1, GTF3C6, COQ9, NUDT19, CKMT2, DUSP3, NDUFA1, ARAF, ALKBH7, MAP7D1, ANKRD9, EMC4, RILPL1, SYNC, SLC8A3, BTBD18, GGT7,
JPH2, NEXN, SMARCD3, FXR2, PPP1R14B, FEZ2, FXYD1, SMYD1, SGCG, LMOD2, MECR, SNAPIN, CFAP46, TPM1, PGK1, NMRK2, CLIC5, AKAP1, NEU3, XIRP1, CCDC69, CAMK2A, NDUFA9, ZNRF1, HSPB2,
ECI1, ECH1, PCBP4, ARL6IP4, CAMK2G, TCF15, MTRNR2L8, NDUFV1, MSH4, EIF4E3, UACA, COX7C, PDHX, P2RY2, CACNA2D1, SLC36A2, NEDD1, PRSS46P, SYNPO2L, UQCRC1, NTMT1, TMEM161A, BLCAP, ZBTB18, PDE4DIP,
RBM38, EIF3G, PSMF1, SRRD, LINC01600, HOXC9, CSRP3, PADI2, PAX3, TAS2R50, TMLHE, ZBTB47, RBFOX1, ARPP21, PHPT1, OGDH, AP5S1, MLXIP, TLCD3B, NDUFAB1, TMEM182, KCNT1, ZNF688, ASB4, CEACAM19,
TRAK1, MEIOC, UQCR10, NDUFA12, LSMEM2, MYOM2, HIGD2A, NKAIN1, HRC, MRPS7, HSPB6, S100A1, AOPEP, MYH8, HHATL, RNF10, USP28, OPN4, PXT1, RPAP1, CIART, UQCRQ, MRPL51, CPTP, PPP3R2,
COX10, GDF1, MTRNR2L12, ADPRHL1, MAP6D1, AMOT, KLHL21, ASB5, ECSIT, UQCRB, KIF13A, ACO2, LRRC3B, EIF4G1, COPS5, EEF1G, DCUN1D2, TTL, MYLK3, VBP1, MFN2, COQ3, MYOZ2, SLC25A11, MYH6,
MYL12A, KRT10, ITIH4, STIMATE, FLG2, UQCC2, MBP, MLF1, ZBTB43, NDUFA13, PDLIM5, YWHAE, PDHB, EIF1, MRS2, NIPSNAP3B, HSPA2, HSPB7, LYRM7, DNAJB5, CLCN4, MRPL33, DOK7, CTXN3, OSBPL11,
PPP1R3B, TIMM21, ARPP19, NDUFA6, CCL27, FRMD3, UQCC5, FHOD1, HIPK4, MICOS13, HTATSF1, COX6C, MAPKAPK3, POPDC1, CPT1B, TAS2R20, SLCO5A1, HSPB3, HADHB, SIX2, DLAT, SIVA1, HSF2, FOXO4, SATL1,
PPP3CC, AFF1, ARRDC2, CCDC62, ZSWIM9, GPR179, COX6B1, TECRL, ANAPC11, UCKL1, MLST8, UPK3A, TUBA4A, ADHFE1, MRPL20, RAF1, ATP5F1B, PTGES3L-AARSD1, EXTL1, BZW2, SETD3, CERS1, IMMT, OGFOD1, SATB1,
SDHB, RXRA, DLGAP4, ATP5PD, COPS3, GTPBP6, FABP3, EYA4, PPTC7, SIX4, MYH3, IBA57, WIPI1, POTEJ, NDUFB1, NDUFA8, MRPL58, HS3ST5, TNNI3, PRKN, ITGB6, PSMD7, ATP5PF, ATP5F1A, TMOD1,
NDUFB4, UQCRC2, PLIN4, ELOC, CRY2, HOXC10, RNF115, SYNM, LPIN1, OSBPL1A, ZNF668, CENPB, ADCK1, LORICRIN, SDHA, TMEM126A, OR5K2, UBAP2, SLIRP, IDH3B, HAX1, ATP5F1E, NUBP2, SIM1, MTRNR2L2,
BHLHE41, ATP5MJ, MCRIP2, EIF3F, ATP5PO, METTL26, ITGB1BP2, TAPT1, SLC35G6, PHYH, ATP5MC1, CUL5, ADCY2, MAPT, CRYAB, NDUFB6, CHCHD2, HRAS, PVALB, TOM1, INCA1, RRAD, NDUFAF5, DGLUCY, ZIC4,
DPF3, RRP12, ATP5MF, OR2AE1, CACNA2D3, SMDT1, CAPZA2, KPNA1, CLIP1, KCNQ5, PRKAA2, RRAGD, ATP2B2, TTC7B, PLA2G12A, ARX, VXN, NDRG2, VCX3A, MAP3K10, PLEKHM2, CIMIP2B, CLUH, KANSL3, SETD7,
RPL38, ART5, APIP, NCOR2, C11orf71, GOT1, BOLA3, ABHD1, UBE3C, HOMER3, USP24, C3orf18, CAMK2B, ORAI1, NDUFC1, ANKH, MRPS9, SMYD2, ZNF593, FYTTD1, SGCB, MDH1, REXO4, MRPS33, EPS15L1,
PPP1R3F, KRT2, ZNF787, NDUFAF1, NAA10, TSR1, SYNPO2, ALPK2, MIMS1, HCCS, PSEN2, BCKDHA, DGCR6L, TBCE, EGFLAM, COPS4, LSM14B, GPI, GPX4, DOK5, BANF1, MRPL4, LGALSL, SMIM20, MTFR1L,
NOP9, PKD1L1, CCER2, TACO1, VWA8, GADD45G, DTNA, NDUFB2, SCHIP1, SHISA2, COX14, PIP4K2B, LDAF1, NKAIN2, ADCY9, RPUSD3, NKAPL, SIRT5, HEBP2, PSMD11, MAP2K3, NFIX, ATP5MC2, BLTP3A, TIMMDC1,
FGF13, GOLGA6D, COA6, NDUFS4, GOLGA6C, MRPL11, SLC25A34, NUDT8, PTCD1, OTUD4, COMMD3-BMI1, ESRRB, FTCDNL1, STARD7, MTRNR2L10, MTG2, SLC25A30, AMH, YWHAG, RASL10B, COQ6, ITGA7, NEK10, ATP23, SEC14L5,
PKD1, FAM53C, ZNF41, CAMSAP1, ST3GAL3, TFEB, MRPL30, ENTREP1, RTN4, MLIP, R3HCC1, CD99L2, ATPAF1, PPFIA4, SPATA31G1, PMF1, DMD, DIS3L, UBXN1, IFRD2, SLC2A4RG, PLCD3, NPEPL1, KRT1, LDHA,
PNMT, LINC01119, SLAIN2, NDUFA2, RWDD1, FAM78B, CACNG8, CFAP61, MYORG, MED24, B3GALNT2, OPLAH, TRIM45, SERBP1, RILP, VEGFB, DYNLL2, ACADM, GPD1, RGMA, USF2, CALCR, GPC1, C3orf49, PPDPFL,
SSU72, MROH7-TTC4, G0S2, UBE2QL1, TRIM55, SOS2, CDSN, P2RX3, UBE3A, KRT31, GAS2L2, STUB1, TMEM38B, PCMT1, NABP2, ATP5MGL, KIF25, DMRT2, SEM1, AK3, TBKBP1, HSPB8, ANKRD1, HSPB1, NDUFAF6,
MSRB2, CRLF1, GLRX5, ALDH8A1, GATD3, FAM78A, ASPH, TRIM16L, AKAP6, PREP, SHARPIN, TECR, NEDD4, AP1S2, CORO7-PAM16, CISD1, MAPRE3, GHR, WDTC1, DYNC1H1, MDN1, PLN, INHBE, DNAAF5, GPD1L,
ST3GAL2, PTRHD1, CNNM4, ZNF524, DEPTOR, RNF144B, PRKAG1, FIS1, C19orf18, DLD, FECH, TLL2, MEGF10, TIMM50, STK40, C14orf39, CLEC2L, LGALS7, TRAPPC5, TPPP2, PRKACA, C1QTNF9B, DGKZ, IQSEC2, DNAJA4,
TNK2, THAP4, RCSD1, GTF2IRD1, NDUFS5, NAP1L4, ODAPH, ISOC2, HDDC2, EGF, KANSL2, POTEF, CASQ2, CPEB3, PPP1CB, COBL, KY, RAB7A, CTNNA3, EPHB1, UROS, SNCB, DMPK, PTP4A1, GUCA1B,
THAP11, HYAL4, ZNF853, CUL2, NUDT3, AQP4, DCAF4L1, RBM18, WIPF3, EEF2K, COPS9, SPATA25, FH, DHRS7B, ADAMTSL5, UBXN6, RETREG1, AHDC1, ZNF710, SGTA, CACYBP, PSMB6, UBAP1L, PITX2, CFAP126,
PSMC3, NR1H2, FRMPD1, AFG3L2, DBNDD2, CCSER2, PSMG4, EMC9, TSPAN7, HSPA1L, POTEI, LIAS, GSDMC, MLYCD, MAP3K20, NOTUM, L2HGDH, GTF3A, MBD3, STRADB, E2F6, CGB7, SSH2, C19orf67, CARD19,
DES, WDR12, MRPL53, RUBCN, SCN4B, PRRT4, PSTPIP2, GPS1, PPP1R16A, ZNF556, H4C8, ZNF511, CLPX, ADCY1, MRPL21, ANAPC15, ST8SIA5, PPEF2, CGB2, TCF24, CCDC85B, B3GALT1, CGB1, GFM1, ARHGAP36,
WBP4, MAB21L1, KCMF1, BRF2, OLIG1

Low expression (7746):
SLC36A4, MAGT1, MYDGF, PDK3, NPC2, ITCH, FKBP1B, ADAM10, PGLS, ADSS2, XRCC4, SPATA13, KCNJ5-AS1, RIPK2, ARB2A, IFT70B, TMEM254, EAF1, ALG2, GPHRB, EFCAB11, WDR11, EEF1A1, TRIM5, TRIM4,
NCOA7, BTG3, MTX1, AFF4, TMEM33, PRH2, USP6NL, ODR4, RHBDD2, YWHAQ, PPIB, PPIA, FAM91A1, RCE1, GOLGB1, ZNF277, MAML2, TBCCD1, GDAP2, EGR2, FOS, ZDHHC20, P2RY12, RAB5C, TMEM138,
TCP10L, ENTPD7, ODF2, KIF3B, COX6A1, NUS1, CBX4, PFKL, CLEC4E, SSR1, DPM2, OS9, TMED3, TMED9, YRDC, SH3BGRL, TMEM208, RPL3, ERMAP, KLHL42, NMRAL1, MAP3K13, ADNP2, JAKMIP2, KIAA1958,
BPI, RAB22A, CYSLTR2, QSOX2, KLHL2, KLHL9, STK16, HEATR5B, PRKCSH, HELB, DNAH14, PMM1, PHLDA1, TCEA1, CNPY3, NSUN3, NSUN7, NSUN6, DNAJB14, OLR1, CSNK1G3, VWDE, TASP1, NANP, TMEM107,
FBXO33, APBA2, C17orf107, HP, LETMD1, PITPNB, SIGMAR1, MANEA, CMTM6, PPP2R1B, ZMYND15, FOSB, PDCD6, ARFGEF2, ACLY, IFIH1, ZFP69, MCTP2, TWF1, SLC24A1, ERP29, UFM1, PIK3C2A, LDAH, SHTN1,
GXYLT1, ATL3, MAN2B2, TMX1, PUM2, CYP20A1, LAMP1, TRPM7, PABPC1L, ZBED6, SPTLC1, NIPSNAP1, PTPN9, GLMP, FAF2, ALKAL2, BCAP31, SCLT1, HYOU1, CLN5, SPIN4, GALNT4, SLC25A22, COPB1, GLB1L,
PPIP5K2, RUSF1, AP3S1, TOPORS, SUCO, FAM199X, EBI3, ZNF562, TXNDC16, TXNDC12, ZNF765, ANKRD42, GAD1, NOPCHAP1, RAD50, SUMF1, SURF4, SPATA6L, KDM5A, ETV7, PRPS2, CDR2, RETREG2, ATP1A1, ASGR2,
BCR, LGALS8, PIKFYVE, HSP90B1, B3GNT2, CNOT6L, GPR108, LEMD3, TMEM127, TMEM123, SINHCAF, STX5, BRCA2, NECAP1, DDOST, MON2, HMGN1, GCC2, ERP44, GANAB, RGPD3, RGPD4, RGPD8, RABGAP1L, TMEM217,
ALCAM, FBXW9, TOR1A, GBA1, G2E3, TLK1, ATF6, SLC2A13, CXCL8, SYCE2, H2BC8, H2BC12, COX6A1P2, NXT2, SGK3, SLC39A9, REL, TRAM1, FBXO5, YWHAZ, LZTFL1, PLXNB2, NAGS, SEC61B, SLC30A1,
CCSER1, KMT2E, AQR, NUDT5, SLBP, HIF1A, IL17RA, M1AP, LRRC58, OSBPL8, OSBPL2, EDEM2, EDEM1, CCL3, ZNF800, CPT1A, IFT25, TMF1, TRIQK, ATXN3, QPCTL, CEP290, TTC39C, RYBP, RAB1A,
TMEM248, SEC23B, PDIA6, ERV3-1, PRMT6, H4C15, N4BP2, SIK1, COQ10B, SERP1, CUL4B, PARP8, STAM2, RAP1GDS1, RFT1, TGOLN2, RPL22L1, SACM1L, SLC33A1, EOLA2, ZNF850, ZNF326, EIF2AK3, EIF2AK2, PIGM,
PIGO, DNAJC3, NCSTN, TAS2R31, VPS4B, ZNF845, CLTA, ZNF597, CPNE7, PTEN, CYBC1, CTBS, LIPC, AZI2, ATP6AP2, RBBP8, IFT20, IFIT5, ARL5B, DAP, ZSWIM6, ARF3, CD47, APMAP, TMEM234,
TVP23B, MIB1, CXCL16, RNF40, PRSS16, MEX3A, CDK3, CDK6, PRKCD, SETDB2, SAT1, CENPC, ADAR, COG3, RNF26, SLC12A9, LRRCC1, CDKN2A, ID2, MTMR12, TMED7-TICAM2, ALG10B, SANBR, ITPR2, CDC50A,
ARFIP2, TRIP11, GPR84, DPY19L3, ZNF683, SOAT1, CNGA4, ZBTB21, MBIP, TMEM170A, OSTC, FRMD4B, DYNLRB2, MFSD1, KDM4C, HSPA5, TOP1, RPN1, GCA, SLC25A5, C9orf43, SLC71A1, ELOVL1, DUSP5, PDS5A,
SPCS3, CYP21A2, ZC3HAV1, CTDSPL2, HPS3, ROPN1L, YIPF5, SUDS3, BET1L, SDR42E1, RIPK1, ALG8, ZNF655, TMPPE, RGS1, NFKBID, TSLIG3C, RNASEH2B, CDKN2AIP, CCDC186, RFC1, CEP15, DHX15, CH25H, RSBN1,
GLB1, MBOAT7, PLA2G4A, JHY, CANX, FER, TKT, OSTF1, PGM2, BRAF, KCNK13, ALG11, CEACAM21, DCAF17, IFT52, MED8, ATOX1, TMEM167A, BSDC1, SH3GL1, MANF, INTS6, ZFAND1, ZFP36L2, SEC24D,
ETNK1, UBE2W, MED17, SLC30A7, WHRN, H4C14, HEATR1, SPOPL, ATP11B, ZBTB5, SRSF9, VPS41, TENT4B, SLC35D2, PTPRA, DYNC2I2, POGLUT1, PDE12, ARPC5, SLC35A5, FAM107B, BUD31, ZNF724, PAPOLA, SEC63,
ZNF721, ATAD2, ZFAND2A, TMEM179B, CPD, TM9SF2, AK8, SPNS3, GNB1, RP2, ACAP2, FXYD2, CFAP54, PGBD2, BACH1, EML4, CEP152, CPNE3, UMPS, TRIM33, NAB1, MBNL3, PPP1R15B, FANCF, VPS54,
SEC61A1, PIMREG, TDP2, KIAA0753, NSD3, OSM, TMED7, TPGS2, FCAR, FBXO4, NEU1, NME8, DPEP1, E2F5, ANKIB1, C5, CSF1, SLC25A1, ITSN2, TM7SF3, TXNL4B, R3HCC1L, WRN, SEC24A, SS18,
IRAK4, PDIA4, ATP6V1A, TLR1, KTI12, PABIR2, P2RX4, LIN7C, ABHD2, TBCEL, FNDC3A, PDZD8, SOX12, TMEM14A, EIF4A1, CMIP, PTAR1, PHC3, SLC39A11, TM4SF4, DPAGT1, RBM11, ZNF10, TCP11L1, MYC,
EGR1, TDP1, PSMD5, HHAT, TAF2, ISY1-RAB43, MEA1, FN3KRP, PRMT9, NUP50, PSMG2, CEMIP, PLK3, ZNF329, CCDC15, NSMCE4A, POGK, ZC3H14, PTBP3, SQLE, TCEAL8, SHISA5, UBXN7, GTF2H2, TBC1D15,
HGF, BCL10, WIPF2, ABCE1, SIRPG, NMD3, PRCP, SNX14, SLC30A5, AP3B1, BRWD3, ZNF136, PYCR3, COMMD6, SRBD1, ADPGK, B3GAT3, WHR1, TASOR, PTPRJ, GTF2E2, USP8, NAT9, CAND1, TMED8,
CSF2RA, ORMDL2, SKIC2, PKN2, KATNIP, ZBTB9, ARF4, RANBP2, DNAJC14, HS3ST1, TTPAL, SMURF2, PPP4R3B, ZNF665, JOSD1, LY86, PIGK, LPIN2, ANKDD1B, SC5D, MAN1A1, TMEM87B, BBX, TMEM260, HPS1,
ALDH18A1, HS3ST3A1, CXCL1, MMS22L, PRR5, INTS14, CHPF2, ABL2, ITM2B, TAFA2, OXCT2, CCND2, JADE3, ALG1, CTLA4, ZNF699, PIBF1, TMEM167B, HACD3, MTX3, ARSD, GPHRA, APH1A, RAB33B, TMEM209,
PUS7L, UBXN2B, CES4A, CCDC159, TRIM26, ZNF468, NADSYN1, BCL2L1, ACER3, KRAS, RBM15B, GNAI3, SNCA, EEIG2, ARL6IP1, GPR183, PTMA, BTG1, SMPD2, HYCC2, PIGV, SMIM15, AMD1, MON1B, RPL39L,
LRRC59, ARL15, RCC2, GPR19, SPMIP4, ZNF268, KMT5B, NFKBIE, CRACD, ZCCHC7, TGFA, STT3A, TRAF6, CARMIL1, FMO4, ANKRD31, ZNF317, REPS2, ZNF654, CORO1B, BANK1, NUP62CL, DGUOK, FBXO7, WDR88,
WDR45B, BAHD1, KLF3, ZNF805, MTHFD1L, RAB8B, DCLRE1A, DNAI7, ATF2, PLEKHA2, DNAH7, CHAMP1, ABHD12, TBC1D10A, ADA2, CPNE4, NHLRC2, PANK3, FICD, ZFYVE27, PAN3, TNFSF13, ANKRD44, PPP2R2B, TRIM34,
DNAAF11, SARM1, MASTL, PARP16, HM13, GOLT1B, GMFB, GPR137B, PUS1, SPICE1, SRC, ZNF20, PTGS2, SUMO4, RAB39B, ACTG1, RFWD3, H3C15, ORAI3, TMEM243, LTN1, UBE2Z, SRSF3, ULK4, SHFL,
TXLNG, ATG3, IFI35, SIGLEC10, TOR1B, UBXN4, FKBP14, MAP3K1, UNC119, RBAK, RAD51D, UGGT2, ZNF8, TRIM11, DHRS13, TBPL1, PHIP, SPIN1, CCL4L1, APLP2, GEMIN8, CISD2, PPIL4, COL9A2, PGGT1B,
PRPSAP1, TBC1D5, ZNF816, CCNT2, AAR2, CREBRF, AHR, LSAMP, CENPS, PRKCZ, SLA, ESCO2, CHIC2, GRK3, C4orf33, ZNF557, ITGB3BP, COPG1, CDK5RAP3, CRCP, NIPAL2, ELMOD2, SDCBP, NEK8, DIMT1,
WASHC4, NBPF11, MPZL3, PDXK, HACD2, FUCA2, UTRN, AATF, NUDT10, SGPP1, CDK2AP2, VANGL1, ALMS1, PLSCR1, LINC01619, RRP8, ACTN4, FAM117B, STYXL1, TMEM68, ATAD2B, PAFAH1B2, DRC10, CEP57L1, APEX2,
ARID4B, SYNDIG1, ELAC1, CHMP4A, HACD4, SUZ12, NUDT21, ZNF852, B9D2, MAGOHB, SLC38A10, TFR2, VPS26B, ALG5, LPCAT2, MMP9, TMEM214, ERO1A, MKLN1, SLC35A2, RAP1GAP, TMEM165, NBPF8, ARHGAP8, SLC67A1,
ZBTB33, SRSF6, RAPGEF6, C16orf89, EFHD2, PGAM1, CCNC, CCL2, NME1, GM2A, PNMA3, HSD17B12, SLX4IP, TM9SF1, RNASE6, DMXL1, NR2C2AP, RPN2, ZNF124, RASA2, ATP10A, WDR36, ANKRA2, KYAT3, CAPRIN1,
SAMD15, C18orf32, ZNF678, RPE, PIP4K2C, ZNF525, TLR2, PRKG2, WAC, SSR2, IPO8, CFAP119, KNL1, CNTRL, HACL2, RDH11, TRANK1, SF3B2, SCAND3, AVL9, AMMECR1L, ISG20L2, WDR48, HEXB, PITPNA,
TLR6, NXF3, CDK9, ERO1B, ZNG1F, QTRT2, PIK3CD, ARID4A, CERS2, PPT1, CCDC144A, PDCL, ATP13A3, S100P, PEX26, KIF13B, CHSY1, PRELID1, WDFY2, HERC5, TRIM27, CLEC9A, MOV10L1, FKBP2, PTTG1IP,
RABGEF1, BMP2K, PRKAB1, USB1, LRRC8A, ARHGAP5, ZNG1E, NOTCH2NLA, ZNF217, NBPF20, SLC25A53, ENOPH1, SLC35H1, CEP135, MOSPD2, MFHAS1, SEC22A, VMA22, ZNF627, OFD1, GPATCH2, CYP51A1, WASF1, PROSER3, PHF6,
PRR13, PDCD1, TGIF1, TBCK, CLPTM1L, PAXBP1, ACAT2, CEP162, IKBKE-AS1, MYD88, PRXL2B, NUMB, ATF7IP2, DNAJC1, SPAG4, BRIX1, ACOT7, SIPA1L1, S1PR2, IFNG, ARCN1, TRIM14, QSER1, TOPBP1, ZSCAN32,
SEC14L6, PIGL, TBC1D2B, THUMPD1, TRIP4, ZNF675, SREK1, NFYA, PABPC1, NXT1, TTC8, EPHB2, DNAJA1, ZNF544, ERF, LAMP5, VKORC1, XRN1, MTCH1, MED31, TM9SF3, DBNL, SEMA4B, TBC1D30, CD80,
TEKT2, GMPS, TXLNA, ZNF829, SOX4, RNASET2, LRRC8B, CIMAP1C, FAM27C, AMPD2, SRSF7, KLHL15, CBL, MMP21, CARHSP1, EDARADD, H3-3B, ZNF121, PTX3, RNF32, NBPF12, PHF3, CLCN2, SF3B4, NANS,
LMAN2, FIRRM, TGDS, TGIF2, HOOK1, CASK, DGKI, TNFRSF10B, SMARCAD1, GID8, TMOD3, RSPRY1, KCTD14, HYAL3, SEC16A, AFTPH, H3C14, STK4, ZNF200, ARL4A, ITGB8, ROBO2, RSF1, MOB1B, POLR2H,
CDC7, GATC, LUZP1, SLC4A8, EEIG1, PRKAG2, CDYL2, JUNB, PHLPP2, FRS2, TCAF2, FHIP1B, HS2ST1, GORAB, ASTE1, NPC1, ARHGAP1, ERLIN1, SLC31A1, AEN, AP3M1, ZNG1C, PANK2, ZFP36L1, HMGCR,
NSMF, PRKAA1, IER2, DHRS1, CDK12, MANBA, NHERF1, RFC5, UBLCP1, TMEM41B, HPSE, SV2A, SLC39A8, CEPT1, ADD3, INVS, MESD, PSD4, ZBTB14, THBS1, UTP25, PIGB, MAN1A2, TMEM35B, BIN3,
TCF20, PEF1, DENND6B, CDKN1A, TVP23C, FBXL20, ATG4C, HERPUD2, FUOM, GADD45B, DTD2, ZXDB, WDR75, MAP3K2, IDNK, EML5, ZNF107, TASOR2, HSD17B7, OARD1, IL7, ENO4, CDC14B, DIS3, RALGPS2,
ARFGAP3, ZNF264, NFXL1, ANKRD36C, GNB5, SFXN2, DPY19L1, GK, SIGLEC11, KIF20A, IQUB, RAD18, SPINT2, RBM45, ZNF28, FBXO41, PCED1A, ANKRD20A1, FRMD8, SPG21, GNGT2, HRH2, TSEN34, ZNF841, ZNF180,
MAN1B1, SMKR1, MNS1, PRR3, EZR, SS18L2, CKAP2L, RAB9A, CCL28, SAMSN1, TOP1MT, ZNF708, ECE1, APTX, AP1B1, DRC9, TMEM183A, CD83, CYP7B1, INSIG1, CD302, TIMP1, NPAT, DIP2B, BTAF1,
IFT57, ZNF311, WBP2NL, MAP9, STAG2, ATP10D, U2SURP, RAC3, PWP2, ANKRD55, CFAP97, CPQ, PUM3, PLPP4, FCGR2A, SND1, XKR9, SLC11A2, PLPP5, DAPK1, HS1BP3, ZBTB11, RGS2, CC2D2B, TIGIT,
GORASP1, SDE2, SCAMP5, SLC27A2, SRP54, CRYBB2, RAP1B, SMIM14, TTC14, CDKL5, RIT1, METTL4, ZNF473, RLIM, RASA1, RAB36, RNASEL, RBM47, ABCB1, ARL4C, S100Z, SLC23A2, CCDC170, CFAP184, TMEM39A,
SLC35A3, PIGC, SEL1L, SUGT1, PHF8, GDI2, ZNF57, SMC5, GPATCH11, HSPA13, PBX4, DBF4, DDX27, TRAPPC14, DYNLL1, PWWP2A, PDCD4, WDR35, MAML3, PACC1, NAT1, EP400P1, LINS1, SRGAP1, IL10,
VAMP4, TMEM218, VCPIP1, SGO2, ZNF513, TKFC, WWC1, NIPBL, IL21R, PRRC1, LATS1, LYN, ACTRT3, POLI, EGR3, CREB1, MTAP, LITAF, PDCD6IP, CATIP, PARP14, WDFY1, PRMT2IP, NAGA, TTYH3,
LST1, LIPT1, GAPT, ZNF148, PLD1, USP41P, NBPF15, FHAD1, MSLN, CHEK2, ARL9, SYDE2, SLC16A7, EIF4A3, IKBIP, PTBP1, LEF1, CEP120, HEXA, PPP1R21, CMTR2, RRAGC, AFF2, SMC2, MPDU1,
TP53I3, DLK2, DNAH6, SLC41A2, SNAI1, APOBEC3B, ZMYM6, SRSF12, JMJD8, C4A, API5, RBM12B-AS1, TNFSF8, KRT13, ZNF215, GCC1, STPG2, ABHD17C, PELI2, ABHD13, ZNRF2, NOL10, CD69, STIL, RBM7,
PRPSAP2, AKR1A1, SMPDL3B, KIF2A, SLC25A14, SLC8A1, TRIM58, ERG28, ZNF24, SLC35B3, NUDT18, ACTN1, LRCH1, TYW5, SEC31A, NLRP2, WWP2, SPATA2L, SNX17, MAFF, CAP1, MEN1, SRI, ANKRD36, MAP3K21,
MANSC1, CPLANE2, LMBR1, WDR76, LRRC8D, RTN3, CLDN15, TYMS, KLHDC7B, UGCG, SRPRB, ZNF484, SPTY2D1, NOTCH2, INTS10, RAB5A, HIVEP1, SLC50A1, MIS18BP1, SMCHD1, EXO1, B4GALT4, RPEL1, LGALS3BP, TPM4,
IRF6, FAM151B, KIAA0825, WDR4, BRD2, ZNF221, STAT1, RNF215, NECAP2, MAPK1IP1L, SLC25A32, ACRBP, LACC1, ABI1, PDIA3, E2F7, TMSB4X, PRKAR2B, TRAF4, AGFG1, GPR3, USP37, OTULINL, ACBD7, TEX9,
LY75, MR1, PARP4, KDSR, DDX25, IL6ST, VCAM1, SLC37A3, ATG12, SMIM7, EFHC2, CEP72, OPRL1, TOX, DERL2, SYVN1, ALG13, SPA17, ZNF474, ZNF208, PAPSS1, TIFA, ELL2, ZNF224, C5AR1,
SIGLEC5, KCNA3, TRAF7, MBTPS1, PIK3CG, ANKRD50, PLD4, NACA, VAV2, ZNF507, COX7A2L, SCFD1, ALG10, IL1B, NOP58, NAGLU, HILPDA, ZNF117, PSD3, B4GALNT4, NEK3, CCDC157, UBE2L6, TCTN2, NBPF9,
SMC3, P2RY13, PIAS1, DENND4C, RO60, SOCS4, TLR10, TRNT1, MIER3, WDR54, IL1RAP, SLC29A3, TTC3, SCYL2, CNOT8, FAM111A, IKBKE, TTR, NRAS, ACOT4, IRF5, S1PR3, PES1, DHRSX, ASL,
PKD2, KBTBD7, HAUS4, DTX3L, RRBP1, BIK, AZIN1, SPTLC2, WDFY4, RLIG1, CDC42SE1, DUSP2, DXO, PARN, RAB39A, LASP1, DENND2D, CRY1, COL10A1, RNF183, CNTNAP2, DGKE, DDX60, ZFAND2B, B3GNT7,
ZNF559, ELF1, SERINC5, APBB1IP, USP42, ALPK1, KHDRBS1, MITD1, ARAP2, TIGD6, CAMK1D, TPP1, RUMY2, SLC38A9, WDR5B, BCORL1, DCP1A, EVI5, NMI, DOCK7, ZNF300, SYK, IMPACT, DNAJC10, CDK10,
NOXRED1, NAPG, DDX18, SLC26A5, BLNK, PKDREJ, PYROXD1, FAM13B, XPR1, SERPINB8, NBN, PGAP1, PHKG2, RANBP17, CD84, KCNH8, VMP1, STPG1, GMCL1, ERGIC3, ARPC3, PAWR, CLIC1, NUDT11, POLR2G,
SRP72, CPSF3, ATP11C, WDR17, TTK, UBE2J1, BDP1, CD86, TCTN3, PLOD3, AGO3, RBBP5, SUPT16H, POLR3C, RSU1, RAG1, ENO1, SAMD9, ZBTB24, USP1, UNC45A, TMEM135, ATP6AP1, ASB7, PSENEN,
LHFPL2, TCF12, SCML4, ZSCAN12, RBM23, RAB32, IRF9, LCN2, C4B, NECTIN2, TOMM34, CCDC138, RUMY4, ANKDD1A, H3-3A, TMCO1, PRR14L, PLCG2, ZNF182, RTKN2, USP12, ATF6B, C19orf48P, PLTP, ARPC4,
SRCIN1, FLACC1, GDF7, PRPF38A, TMTC3, ITGA4, PPAT, SOCS3, GTF2B, ZNF737, CLSTN3, REST, MINAR1, CEP19, ZBED10P, BAZ2B, FAM133B, TTC39B, GCNT1, FYB1, CHIT1, SLC5A3, RSPH3, SHKBP1, PHF11,
COTL1, CREB3L2, SRSF10, ETAA1, CRYBB1, AKAP11, GUSB, WWOX, PWP1, ARMCX5, CELF6, DYNLT3, HNRNPA1L2, CPSF6, CSF1R, HERC6, PSAT1, FAM32A, CLEC18A, SPAG6, TMCO6, INSYN2A, NBPF10, ZNF280C, FZD3,
MAGOH, FAM167A, ATP6V0A2, FAM221A, QPCT, LETM2, TCHH, ROCK1, RAB2B, SNX18, MOB1A, SEZ6, ATG2B, CDK4, LCP1, CNOT6, ACTB, TEN1, CCDC6, KIDINS220, SYNGAP1, NF1, TRIM46, IRAG2, ERI1,
ATM, TTC34, C6orf62, SLC35B2, ZNF483, LIMD2, PDE3B, SHPRH, EBP, FANCL, G6PD, TMEM106C, ZUP1, HCFC2, HLA-G, FRMD4A, EVI2B, AKIRIN1, RASGRF1, ZNF831, TLE6, UFL1, TMPRSS3, FANCI, ABHD15,
TCN2, CYTIP, ARL13B, ZNF567, CALR, SSR4, PHLDA2, TTC19, CENPI, LRATD2, FAM110C, UNC93B1, FAM86B2, IPCEF1, DAZAP2, NADK, EVI2A, EHD4, IKZF1, TIAM1, TPST1, TNFRSF11A, ZNF230, ZNF439, ZBTB48,
CNN2, DAAM1, DLG1, SYT1, XPOT, TMEM53, COMMD10, TAX1BP1, DDX50, BEND6, PMFBP1, LMTK3, SLC38A12, GPR88, BICDL1, TENT5A, SENP1, CDC25C, TPBGL, PGRMC1, CGAS, FAM169A, TCF25, TNPO1, ZNF860,
TDRD7, SCAP, ANKRD20A4P, BMAL2, ATP6V1C1, ARL11, PLEKHM3, C21orf91, RNF4, ZNF726, MOV10, CNNM1, MT1F, CASP8, NINJ1, DMXL2, TSPYL4, APP, PLCD1, ODF2L, TAPBP, DENND4A, SPTAN1, RGPD1, CEP41,
INSC, SNX22, SAYSD1, USP33, GOLGA7, USP44, SGO1, CREG1, CDC42EP4, FANCD2, PPM1D, TIMD4, DDX52, COMMD4, CDC40, DDX5, TXNDC5, HNRNPF, TMBIM6, TATDN2, GPR143, MARVELD2, PPM1M, PMM2, CLTRN
